TG(14:0/18:3(6Z,9Z,12Z)/20:2n6)
Homo sapiens, Harmonizome dataset HMDB Metabolites of Enzymes

Link: http://www.hmdb.ca/metabolites/HMDB42558
Set type: metabolite
Association: protein-metabolite associations by manual literature curation
Measurement: association by literature curation

Genes (34):
- APOA1 (apolipoprotein A1)
- APOA4 (apolipoprotein A4)
- APOA5 (apolipoprotein A5)
- APOB (apolipoprotein B)
- APOC3 (apolipoprotein C3)
- APOE (apolipoprotein E)
- CD36 (CD36 molecule (CD36 blood group))
- CEL (carboxyl ester lipase)
- CES1 (carboxylesterase 1)
- CETP (cholesteryl ester transfer protein)
- CPT1A (carnitine palmitoyltransferase 1A)
- CPT1B (carnitine palmitoyltransferase 1B)
- CPT2 (carnitine palmitoyltransferase 2)
- DGAT1 (diacylglycerol O-acyltransferase 1)
- DGAT2 (diacylglycerol O-acyltransferase 2)
- LIPA (lipase A, lysosomal acid type)
- LIPC (lipase C, hepatic type)
- LIPE (lipase E, hormone sensitive type)
- LIPF (lipase F, gastric type)
- LIPG (lipase G, endothelial type)
- LPL (lipoprotein lipase)
- MGLL (monoglyceride lipase)
- MOGAT1 (monoacylglycerol O-acyltransferase 1)
- MOGAT2 (monoacylglycerol O-acyltransferase 2)
- MOGAT3 (monoacylglycerol O-acyltransferase 3)
- MTTP (microsomal triglyceride transfer protein)
- P4HB (prolyl 4-hydroxylase subunit beta)
- PLB1 (phospholipase B1)
- PNLIP (pancreatic lipase)
- PNLIPRP1 (pancreatic lipase related protein 1)
- PNLIPRP2 (pancreatic lipase related protein 2 (gene/pseudogene))
- PNPLA3 (patatin like domain 3, 1-acylglycerol-3-phosphate O-acyltransferase)
- PNPLA4 (patatin like domain 4, phospholipase and triacylglycerol lipase)
- SLC27A1 (solute carrier family 27 member 1)
